# Fazio-Londe disease

Organism: Rattus norvegicus
Source: Alliance of Genome Resources disease annotations
Evidence codes: IEA electronic annotation

A progressive bulbar palsy that is characterized by motor, sensory and cranial neuronopathy and that has material basis in homozygous mutation in the C20ORF54 gene on chromosome 20p13.

Associated genes (1):
- Slc52a3 (solute carrier family 52 member 3): implicated via orthology, IEA based on SLC52A3 (Hsa)

Identifier: DOID:0080632
Synonyms: childhood progressive bulbar palsy; Fazio Londe syndrome; progressive bulbar palsy of childhood; riboflavin transporter deficiency neuronopathy
Parent terms: is a autosomal recessive disease; is a progressive bulbar palsy
